STK40 (serine/threonine kinase 40)
Homo sapiens, KEA3, STRING.bind library

Content: physical partners from STRING

Interacting proteins (21):
PDIK1L, STRADB, SLC2A6, SLC2A10, SLC2A8, CAMKK2, PRKAG2, CAB39L, FOS, PRKAB2, CAMKK1, PRKAG3, SLC2A13, SLC2A12, OXSR1, PRKAB1, CAB39, STRADA, STK35, PRKAG1, STK39
